microRNA: mmu-miR-12200-3p
Species: Mus musculus
Database: DIANA-TarBase v9

Targets supported by HITS-CLIP (1):
Nfe2l1
